Organism: Homo sapiens
Source: ChEA3 tissue library, lymphatic
Content: genes co-expressed with the factor in samples of this tissue

Co-expressed genes (300):
TRBV6-1, TRBV6-2, THEMIS, TRBV5-6, TRBV4-2, TRBV20-1, TRBV23-1, TRBV13, TRBV6-8, TRBV12-3, TRBV19, TRBV7-9, TRBV9, TRBV5-5, TRBV25-1, TRBV6-3, TRBV15, TRBC2, TRAV3, BCL11B, TRBV2, TRBV10-1, CD8A, GRAP2, TRBV7-8,
TRBV5-1, ITK, ANAPC1P1, TRAV10, CD3E, TRAV18, UBASH3A, TRBV12-4, TRBV5-4, CAMK4, TRBV29-1, TRAV24, TRAV2, TRAV12-3, TRAV41, TRBV30, TRAV27, TRBV7-4, CD8B, CNOT6L, CD3G, SLAIN1, CD8B2, TRAV19, RASGRP1,
TRAV6, TRBV7-7, ATP1A3, FYN, RP13-93L13.1, TRAV4, TRAV40, TRAT1, TRBV6-6, TRAV8-4, TRAV14DV4, PLCL1, ZAP70, FYB1, DGKA, KCNA3, RTP5, PRKCQ, TRAV21, KRT18P39, TRERF1, TRBV4-1, TRAV35, CD3D, TRBV28,
MSL2, LCK, SH2D1A, PIK3R1, TRAV1-2, TRBV12-2, GLCCI1, TRAV22, SPOCK2, TRBV21-1, TRBV10-2, TRBV6-5, TRAV26-2, TRAV17, CD7, TRBV12-5, EPB41, SYTL3, SYNGAP1, CEP85L, IKZF1, TRAV20, TRBV14, ARAP2, RP11-686D22.10,
TRAPPC10, TRBV6-4, CST7, BICDL1, GZMM, SATB1, ADORA2A, TRAV29DV5, RUNX3, TRAV39, TRBV3-2, ASTL, CD5, TATDN2, TNFSF8, TRBV7-3, ETS1, TRBV4-3, DUSP2, GCNT4, ARL4C, FTH1P22, ITPRIPL1, CD6, TRAV30,
PIK3IP1, TRBV5-8, EVI2A, TRBV6-7, PPP2R5C, AC125232.1, AL034550.1, IKZF2, PXYLP1, KRT17P2, TBX21, ITGAL, TRBV1, TMEM71, CCL3L3, TRAF1, TRBV7-2, ZNF655, IGHV3-33-2, PTGER4, IRAK4, HNRNPLL, KANSL3, SH2D2A, STX16-NPEPL1,
DTHD1, ZFP36L2, CCL5, SH2D7, PVRIG, KRT17P1, TRAV13-1, ZNF831, TENM1, PBX4, TSHR, SLC7A6, SFI1, DGKZ, TRBV7-6, CD1A, SNRNP200, CALY, FAM78A, HIPK1, CHD1, EDEM1, BTN3A1, CD28, TTLL2,
CEP128, PITPNC1, AGAP2, HCG4, PNMA3, C4orf50, LEF1, GZMK, RHOT1P1, AKR1D1P1, LYST, TRAV25, RAD23BP1, PARP8, WNT1, CLIP4, ELOVL4, MYBL1, CHRNA3, FCRL6, ZFYVE28, RP11-1094M14.8, SIRPG, SLC7A5, PAFAH2,
CDHR1, PDCD1, RP11-757O6.6, RNF166, TRAV38-1, ARPP21, HECA, EDARADD, USP32P3, PCNX2, USP20, PTPRC, JMJD7-PLA2G4B, PTCRA, PBXIP1, APBB1, PTP4A2, DGKE, OR10T2, SLA2, TSEN54, RPL4P1, KAT2B, EVL, TNRC6C,
TCF12, CXCR4, SLC7A3, TNFAIP3, IGHVIII-38-1, TRBV10-3, CASP8, WIPF1, GPRIN3, KLF13, WNT10B, UGT3A2, CD1B, LPIN2, ATG16L1, RBL2, SEPTIN6, CDKN1B, POLG, COLGALT2, CALN1, ITGA4, IGHV3-37, MSI2, SBK1,
CD1E, HSPE1P18, KHNYN, FBXL12, RAG2, TIGIT, RBM33, BRD1, RASAL3, ABHD17A, EI24P2, PLCXD2, KIF21B, CCNI2, CCR9, TC2N, TRBV24OR9-2, TFDP2, TRAV26-1, CCND3, TRAV34, EOMES, MAL, STAT5A, PITPNM2,
TRBV5-7, CLK1, DUSP16, GJB6, TRAV23DV6, SLAMF6, KRT17P8, PI4KA, GIPR, PASK, DIP2A, TERT, CREBZF, NLRP1, FAM131B, SCAI, KCNA2, SLC34A1, PDE3B, PTAR1, SARAF, TCF7, DOC2GP, MPHOSPH9, DEF6

Transcription factor: GFI1 (growth factor independent 1 transcriptional repressor)
